# D-mannose binding

Organism: Canis lupus familiaris
Source: Gene Ontology annotations
Aspect: molecular function
Evidence codes: IBA biological aspect of ancestor; IEA electronic annotation; ISS sequence or structural similarity

Binding to mannose, a monosaccharide hexose, stereoisomeric with glucose, that occurs naturally only in polymerized forms called mannans.

Genes annotated directly (3):
- ASGR1 (asialoglycoprotein receptor 1): enables, IBA
- ASGR2 (asialoglycoprotein receptor 2): enables, IBA
- CLN5 (CLN5 intracellular trafficking protein): enables, ISS; IEA

Genes annotated directly: enables, IBA; IEA (4):
- LMAN2L (lectin, mannose binding 2 like)
- CLEC17A (C-type lectin domain containing 17A)
- LMAN1L (lectin, mannose binding 1 like)
- LMAN1 (lectin, mannose binding 1)

Genes annotated directly: enables, IEA (7):
- ACR (acrosin)
- CLEC4G (C-type lectin domain family 4 member G)
- COLEC10 (collectin subfamily member 10)
- COLEC11 (collectin subfamily member 11)
- IGF2R (insulin like growth factor 2 receptor)
- LMAN2 (lectin, mannose binding 2)
- MRC1 (mannose receptor C-type 1)

Identifier: GO:0005537
Parent terms: is a monosaccharide binding
